HOXA7 (homeobox A7)
Homo sapiens, ChEA3 tissue library, ovary

Content: genes co-expressed with the factor in samples of this tissue

Co-expressed genes (300):
HOXA9, HOXA10, HOXA11, PRKAA2, HOXA5, PARD6A, CTB-162E12.1, OTOR, RPL7AP28, GS1-164F24.1, DNER, AC018804.6, POU3F2, RPUSD2, RP11-452D2.1, GLRB, RP11-561N12.8, MLLT10P1, CTB-75G16.1, EEF1GP6, AL772307.1, MTND6P18, RP11-667K14.8, ADAM21, RP3-467N11.2,
PRELID1P2, IGLV3-32, OR4A45P, RP11-831F12.3, AF196972.4, RELN, GLULP4, RP11-537I16.2, KCTD9P2, PTPN2P1, RP11-123J14.4, RP11-1094M14.7, YPEL5P2, ARMCX5, RP11-420J11.1, GCNT2P1, JKAMPP1, YBX2P1, AC002543.2, KCNA1, RP5-875O13.7, OR10V3P, RPS10P16, GALNT14, RP11-54I5.1,
MSX2, RP11-468E2.6, OR14A16, HS6ST2, RPL21P44, KLHL13, NALF1, NPM2, AC090453.1, CLEC4D, RP3-323K23.3, SFTPA2, HOXA1, NPM1P38, GFM2, ADAT1, POM121L10P, SLC16A4, RP11-713C19.2, SP9, HOXA10-HOXA9, RP11-486G15.1, SCIN, INTS6P1, LIPF,
EIF4BP9, PPIAP7, RP11-347C18.4, NPNT, SRGN, CLDN11, BICC1, RPL15P3, DPY19L1P2, RP11-248J23.7, VSTM2B, SNX24, HOMER3, SFRP1, HAVCR1, HDGFP1, LRRC43, RLN2, ACO1, LANCL1, PNKDP1, RPL7P12, ZDHHC8BP, OPN3, OR10J6P,
BTBD3, TPM1, AC092610.12, NDUFB4P8, CHCHD1, NKX6-3, IQCJ-SCHIP1, GSDME, KRT8P49, RP9, RP11-613C6.4, PERM1, OTUB2, CYTL1, MRPS35P3, RPL7AP8, ASIC2, SERP2, ADGRG6, BARX1, ATP5PBP2, SALL3, USP17L8, UBTD1, ACSM6,
CTC-287O8.1, UBASH3B, KCNIP1, P3H2, CDK6, SPNS2, RAET1K, PIN4, NOG, MYL3, MIER2, IFNWP19, GAL3ST2, RP4-559A3.7, SLC48A1, UEVLD, RP1-228P16.1, RBPJL, GJA9, SIGLEC18P, FLRT3, RP11-267M23.6, MAGEA8, IGFBP7, TFAP2B,
HSBP1, C12orf75, MPIG6B, B4GAT1, RHOF, ADAM9, DTD1, SNX12, KIFBP, TOPORS, LRRC40, LAMP1, KRT18P29, RP4-591B8.2, CLPP, GNPDA1, RP13-16H11.9, RP1-241P17.4, DDX59, PTTG1, RPP38, DMRTA2, GINM1, DNAJC19P9, C2orf15,
OGFRL1, B9D1, EIF2S2, SNX18P26, RPL23AP10, ANKRD34B, NDUFB3, SPNS3, POGLUT2, RPS9, TPM3P6, KDM4D, TMEM38A, OVCA2, HOXA2, RP5-827A12.2, MED19, LRRC47, ANKRD2, CCNP, CCDC61, TBCA, TEX21P, DNAJB5P1, RP11-214K3.25,
DNAJC28, GALNT11, ATP5MG, PCDH20, LAMTOR1, MMS19, NDUFAF8, EMC8, SOAT2, GLRX2, LGALS1, PLCXD2, VSTM1, CFAP45, PPP1R14B, ALYREF, UBALD2, CETN3, RAB40A, TLCD5, SPRING1, METAP2, PIGCP1, TCP10L2, ACOT9,
NKX2-8, CTD-2510F5.6, RPL23AP23, MRPS24, RPL23AP67, MINPP1, DPRXP1, BEX5, DYNLL1, PURG, EIF4EP3, DDX10, PEG10, ASS1P2, SNX10, FAM47B, ITGB1, RP3-370M22.8, COPS4, USH1C, PKDREJ, JPT1, NKX6-2, APP, TMSB15B,
SH2D5, RGS20, SKAP2, WWC2, RPS27L, FRG1, SMTNL2, CRYZ, PDE6D, PRSS46P, LAMB1, ETNK2, ARSJ, ZNF135, RP11-691N7.6, COMMD8, OPN1MW2, DUSP4, TAS2R6P, CRIM1, DNAJC9, TSEN34, ITPRIPL1, NPPC, SERTAD4,
COMMD7, THAP12P7, SLC16A6, RP11-335G20.7, RP11-74D7.1, ASB9P1, POU3F3, ULBP2, MATCAP2, GAS2L3, FAS, OPN1LW, LYPLA2, SAMD15, TAGLN2, GSTO1, PGAM1, ZFYVE1, IKBIP, SHB, IFI27L2, PI4K2A, CLP1, PON2, SF3B5
